ABCC4
Homo sapiens, miEAA, NPInter mature

microRNAs (2):
hsa-miR-324-3p, hsa-miR-23b-3p
